GO term: vasopressin secretion
Species: Homo sapiens
Database: Gene Ontology annotations
Description: The regulated release of vasopressin from secretory granules into the blood.
Identifier: GO:0030103
Parent terms: is a peptide hormone secretion
Aspect: biological process
Evidence codes: IDA direct assay; IEA electronic annotation; IGI genetic interaction

Genes annotated directly (3):
- NPFF (neuropeptide FF-amide peptide precursor): involved in, IEA
- ECRG4 (ECRG4 augurin precursor): involved in, IGI with UniProtKB:D4A540-PRO_0000415564 (occurs in hypothalamus) PMID:20233222
- TOR2A (torsin family 2 member A): involved in, IDA PMID:12910263
